Organism: Homo sapiens
Source: ChEA3 tissue library, innate immunity
Content: genes co-expressed with the factor in samples of this tissue

Co-expressed genes (300):
AF186192.5 RP11-511B7.1 RP1-197J16.1 OR2H4P ATP6V0E1P3 ACTRT1 MTND4LP22 RP11-428G5.4 SPDYE14 IGHV3-57 TRAJ3 MTND3P10 TRAJ4 SERPINA5 MTND1P32 RPL23AP92 RP11-73E17.3 RP11-81H14.4 RP11-111F5.6 ZNF534 NF1P11 OMP SFRP5 MTND2P2 SLC6A19
CYP4Z2P RP5-967N21.7 MARK2P9 MSX2P1 MTCO3P43 MTND4LP14 AMELX KRTDAP RP11-480G7.2 COX6CP14 TVP23BP1 RPS4XP10 RP11-812E19.9 AK3P3 CTD-2323K18.2 RP11-815I9.5 RP11-90O23.1 MTND4P9 MTND4P26 RPL7P61 OR1J1 NF1P6 IGHV3OR16-8 RPL9P2 RP11-874G11.1
HMGN1P36 OR2AG2 SNRPEP5 AC073410.1 RPS20P4 RP11-304C12.4 RP11-801G16.2 ERVFRD-3 RP11-101E5.7 ZNF730 MTND5P26 GZMH AC064850.4 AC098614.1 MTND2P32 BMS1P21 MROH5 RP4-566D2.1 IGBP1P4 RP11-20L24.1 AC008850.3 RPL17P26 RP11-123C21.1 PHACTR2P1 CCDC197
BTBD6P1 IGFL3 KRT18P63 IGHV3-71 TRAJ33 SLC5A8 OR1R1 IL12RB2 TAFA1 TRAJ22 HCG4 RPS7P4 TRAJ42 PSMC1P9 RAB41 AC010677.5 TRAJ32 RP11-681N23.1 BUB1B-PAK6 TRGV1 RP11-16L9.1 CXADRP3 ECEL1P2 CH17-212P11.4 RP11-744K17.8
TRAV5 ST13P2 CD8B Z98941.1 EOMES MYH8 MTCO2P2 PRF1 C1orf146 RP11-615J4.4 NPM1P30 EMID1 PAIP1P1 FTH1P22 IGHV3-7 ANTXRL MUC17 KLRA1P CD3D HMGB1P31 CATSPER3 IGHV3-64 IGKV2-24 RP11-20I23.1 ANTXRLP1
EIF4BP3 PORCN RP11-432B6.3 RP11-630I5.1 DCAF4L1 RP11-708L7.7 RRH PSPC1P1 DRD2 GOLGA8IP STXBP4 OR7E126P ACTG1P17 ATP5F1AP7 IQUB RPS14P4 BTBD18 CD96 FGFBP2 GUSBP5 CTA-313A17.3 SPACA3 RP11-366M4.15 SERPINB5 CTC-457E21.5
JAKMIP1 POLDIP3 BEND3 ZNF565 CD3G AL355480.3 YWHABP2 LGALS14 NPM1P18 VPREB1 NACA2 HNRNPA1P42 ZNF69 PSTK TBC1D19 KLRG1 THEMIS RP11-505K9.4 HASPIN CYCSP52 EXOG HNRNPA1P50 LAX1 LCK RP1-190J20.2
HMGN2P17 SNX5P1 CTC-232H10.1 TREML3P GLMN ZNF257 C1orf87 MCTS2 SLC39A5 AF131216.1 NPM1P21 GRK1 EXOSC3P1 ERVFRD-1 RBFA RP11-400K9.1 ICOS SPOUT1 ANKRD18EP IFT46 TRAJ31 ATP5MC2P3 ZNF682 RPL21P28 ZFAND4
SUV39H1 ZNF34 CARNS1 CLDN6 ZNF184 CTD-2062A1.2 GZMA RPS4XP14 TMEM177 TOMM20P2 HEMK2 RPS4XP11 IL2RB ZNF441 MCM2 HNRNPA1P22 ZNF16 ATP2A1 TRGV2 DPY19L2P1 DLK2 PRSS40A CD8A SYNE3 RP11-327P2.7
CENPH TIGD7 LMAN2L PNPLA5 ZSCAN25 NPM1P17 PLS1 FCRL5 RP11-493L12.6 SP4 ZC4H2 RPS24P8 ZP2 CYP21A1P DHX35 ZNF174 HNRNPA1P55 PWP2 SHOC1 KIAA1614 AC005154.7 RPS13P2 CDH12P2 CTD-2623N2.3 SUMO1P3
DTD2 CTA-276O3.4 TPM3P6 AC213203.1 GZMM GLS2 UNC45B RPS19P3 SLC26A3 CHTF18 ZNF878 HOXA6 EIF2D DIMT1 RPS18P6 NLE1 AL022397.1 SLBP CHRNA2 DHX40P1 CTD-2651B20.4 TET1 BMS1 ZNF812P ACAD10
TMEM185A CH17-39B16.1 ZNF432 C5orf58 RP11-167N24.3 ADRB3 ZFP2 RP11-104G3.7 ZNF815P RP11-567M21.3 UTP15 ITK SDCBP2 WDR25 TRMT2A RP11-128B16.5 MEIG1 NPRL2 ASZ1 FLT4 CD2 ZNF689 FNTB MSX2 TOX

Transcription factor: OLIG3 (oligodendrocyte transcription factor 3)
